receptor decoy activity (GO:0140319)
Mus musculus, miEAA, GO Annotations indirect mature

microRNAs (4):
- mmu-miR-1193-3p
- mmu-miR-27b-3p
- mmu-miR-128-3p
- mmu-miR-27a-3p
